CORUM Protein Complexes
Organism: Homo sapiens
Source: Harmonizome
Proteins participating in complexes by manual literature curation

TGFBR1, TGFBR2 (TGF-beta receptor)
LTA, LTB, LTBR (Lymphotoxin beta receptor complex)
PARD6A, TGFBR1, TGFBR2 (TGF-beta-receptor-PAR6 complex)
TGFB3, TGFBR1, TGFBR2 (TGF-beta receptor II-TGF-beta receptor I-TGF-beta3 complex)
HDAC1, NCOR1, SIN3A, SKI (SKI-NCOR1-SIN3A-HDAC1 complex)
PRL, PRLR (Prolactin (PRL) - PRL receptor (PRLR) complex)
CBL, GRB2, LCP2 (Cbl-SLP-76-Grb2 complex, Fc receptor gamma-R1 stimulated)
BIRC2, TNFRSF1A, TRADD, TRAF2 (Tumor necrosis factor receptor 1 signaling complex)
TGFBR2 (TGF-beta-receptor type II homodimer complex)
EPOR (EPOR receptor complex)
HDAC1, SIN3A, SKI, SMAD3 (SMAD3-cSKI-SIN3A-HDAC1 complex)
HDAC1, HEY2, NCOR2, SIN3A (HERP1/HEY2-NCOR-SIN3A complex)
HDAC1, SIN3A, SPI1 (PU.1-SIN3A-HDAC complex)
SMAD3, TGFBR1, TGFBR2 (TGF-beta receptor-SMAD3 complex)
AXIN1, SMAD3, TGFBR1 (TGF-beta receptor I-Axin-SMAD3 complex)
HDAC1, MECP2, RCOR1, SIN3A (Hdac1-Mecp2-Rcor1-Sin3a complex)
GRB2, SOS1 (Grb2-Sos complex, Fc receptor gamma-R1 stimulated)
GABRA1, GABRB2, GABRG2 (GABAA receptor)
HDAC1, MECP2, SIN3A, SPI1 (PU.1-Sin3A-Hdac-MeCP2 complex)
CD44, CD74 (Cd74-Cd44 receptor complex)
TGFB1, TGFBR2 (TGF-beta-receptor II-TGF-beta1 complex; A protein complex that consists of a dimeric transforming growth factor beta (TGF-beta) type II receptor bound to a TGF-beta1 dimer. (Gene Ontology, GO_0070020))
TGFB1, TGFBR1, TGFBR2 (TGF-beta receptor II-TGF-beta receptor I-TGF-beta1 complex; A protein complex that is formed by the association of a ligand-bound TGF-beta type II receptor dimer with a TGF-beta type I receptor dimer. (Gene Ontology, GO_0070021))
AHR, ARNT (6S-nuclear aryl hydrocarbon (Ah) receptor ligand-activated complex)
ITPR1, NPLOC4, UFD1, VCP (p97-Ufd1-Npl4-IP3 receptor complex)
HDAC7, NCOR2, SIN3A (Smrt-Sin3A-Hdac7 complex)
TGFB1, TGFBR2 (TGF-beta receptor II-TGF-beta1 complex; A protein complex that consists of a dimeric transforming growth factor beta (TGF-beta) type II receptor bound to a TGF-beta1 dimer. (Gene Ontology, GO_0070020))
AHR, AIP, HSP90AA1, HSP90AB1 (9S-cytosolic aryl hydrocarbon (Ah) receptor non-ligand activated complex)
CBL, GRB2, LCP2, SHC1 (SLP-76-Cbl-Grb2-Shc complex, Fc receptor gamma-R1 stimulated)
TGFB3, TGFBR2 (TGF-beta receptor II-TGF-beta3 complex)
PRLR (PRL receptor (PRLR) dimer complex)
